Organism: Nakaseomyces glabratus CBS 138
Source: Gene Ontology annotations
Aspect: molecular function
Evidence codes: IEA electronic annotation

Genes annotated directly (1):
- CAGL0H08547g: enables, IEA

GO term: inositol hexakisphosphate binding
Binding to inositol hexakisphosphate.
Identifier: GO:0000822
Synonyms: InsP6 binding; IP6 binding
Parent terms: is a anion binding; is a alcohol binding
